Relations of Homo sapiens PTPN21 in MSigDB transcription factor motif sets, through Pathway Commons

PTPN21 has its expression controlled by FOXO4; LEF1; MEF2A; NF1; OR5I1; PAX4; STAT5A; VSX1.